Gene set: HP_EXCESSIVE_SALIVATION
Species: Homo sapiens
Database: MSigDB 2026.2.Hs, Human Phenotype Ontology
Description: Excessive salivation. Excessive production of saliva. [https://orcid.org/0000-0002-0736-9199]
Exact source: HP:0003781

Members (14):
- ATP7B (ATPase copper transporting beta)
- HLA-B (major histocompatibility complex, class I, B)
- GCH1 (GTP cyclohydrolase 1)
- TH (tyrosine hydroxylase)
- PTS (6-pyruvoyltetrahydropterin synthase)
- IKZF1 (IKAROS family zinc finger 1)
- MECP2 (methyl-CpG binding protein 2)
- KIF7 (kinesin family member 7)
- VAC14 (VAC14 component of PIKFYVE complex)
- TSPOAP1 (TSPO associated protein 1)
- FOXG1 (forkhead box G1)
- SLC12A5 (solute carrier family 12 member 5)
- QDPR (quinoid dihydropteridine reductase)
- ALDH3A2 (aldehyde dehydrogenase 3 family member A2)
